# T cell, Lung

Organism: Homo sapiens
Source: CellMarker 2.0
Tissue: Lung
Condition: normal

Marker genes (25):
- GZMH (granzyme H): experiment (PMID 34603282)
- FOXP3 (forkhead box P3): experiment (PMID 34603282)
- CD4 (CD4 molecule): experiment (PMID 35354645)
- IGHA1 (immunoglobulin heavy constant alpha 1): experiment (PMID 32810439)
- CD40LG (CD40 ligand): experiment (PMID 34603282)
- IL7R (interleukin 7 receptor): experiment (PMID 35354645)
- CD68 (CD68 molecule): experiment (PMID 9539092)
- GZMK (granzyme K): experiment (PMID 34603282)
- LTB (lymphotoxin beta): experiment (PMID 34603282)
- GNLY (granulysin): experiment (PMID 33657410)
- CD8B (CD8 subunit beta): experiment (PMID 34603282, 34914922)
- CD3D (CD3 delta subunit of T-cell receptor complex): experiment (PMID 35213222)
- CD8A (CD8 subunit alpha): reported as CD8; experiment (PMID 18761663, 32603599, 32810439, 34603282, 34914922, 9539092)
- CTLA4 (cytotoxic T-lymphocyte associated protein 4): experiment (PMID 34603282)
- SELL (selectin L): experiment (PMID 35354645)
- IGLV3-19 (immunoglobulin lambda variable 3-19): experiment (PMID 32810439)
- CD3: experiment (PMID 18761663, 31860339, 34914922, 9539092)
- IL2RA (interleukin 2 receptor subunit alpha): experiment (PMID 34603282)
- IGHV4-34 (immunoglobulin heavy variable 4-34): experiment (PMID 32810439)
- CD3E (CD3 epsilon subunit of T-cell receptor complex): experiment (PMID 34127431)
- IGHG1 (immunoglobulin heavy constant gamma 1 (G1m marker)): experiment (PMID 32810439)
- CD70 (CD70 molecule): experiment (PMID 34603282)
- CD3G (CD3 gamma subunit of T-cell receptor complex): experiment (PMID 34127431)
- JCHAIN (joining chain of multimeric IgA and IgM): experiment (PMID 32810439)
- TNFRSF4 (TNF receptor superfamily member 4): experiment (PMID 34603282)

Cell Ontology: CL:0000084
Papers: Apoptosis and increased expression of inducible nitric oxide synthase in human allograft rejection. Transplantation 1998 (PMID 9539092) | Alteration of the immunological synapse in lung cancer: a microenvironmental approach. Clinical and experimental immunology 2008 (PMID 18761663) | A Human Lung Challenge Model to Evaluate the Safety and Immunogenicity of PPD and Live Bacillus Calmette-Guérin. American journal of respiratory and critical care medicine 2019 (PMID 31860339) | Single-Cell Transcriptomic Analysis Identifies a Unique Pulmonary Lymphangioleiomyomatosis Cell. American journal of respiratory and critical care medicine 2020 (PMID 32603599) | Elevated Calprotectin and Abnormal Myeloid Cell Subsets Discriminate Severe from Mild COVID-19. Cell 2020 (PMID 32810439) | Single-cell transcriptome atlas of lung adenocarcinoma featured with ground glass nodules. Cell discovery 2020 (PMID 33083004) | COVID-19 immune features revealed by a large-scale single-cell transcriptome atlas. Cell 2021 (PMID 33657410) | IFN-γ and TNF-α drive a CXCL10+ CCL2+ macrophage phenotype expanded in severe COVID-24 lungs and inflammatory diseases with tissue inflammation. Genome medicine 2021 (PMID 33879239)
